generation of precursor metabolites and energy
Mus musculus, miEAA, miRPathDB GO Biological process mature

microRNAs (6):
mmu-miR-151-3p, mmu-miR-188-3p, mmu-miR-206-3p, mmu-miR-2861, mmu-miR-378b, mmu-miR-463-3p
